CREB3L4 (cAMP responsive element binding protein 3 like 4)
Homo sapiens, TFLink, small- and large-scale evidence

Targets (1265):
JMJD1C, ERVK3-1, ATAD3A, FGD6, COPS8, NFE2L2, MGST3, ASRGL1, EMC10, SLC7A7, TYW5, DIXDC1, SHPK, SCLY, CYP2J2, ZDHHC5, GSK3B, ARHGAP11A, CYP26B1, MATCAP2, RAD52, DNAAF19, H2AC12, ESRP2, ZBTB35,
NEMP1, AGBL3, LMNB1, PTRH2, RPS18, LMO7, VIPAS39, BCDIN3D, ZNF276, PPP2R3B, TNNI3K, SLC25A46, RAD51, PRH1, GLCE, ENO1, HDDC3, DDX59, SAMM50, C2CD3, CDCA7L, PTRHD1, RTN4, SLC41A2, PUS7L,
PRMT2, WDR62, BTD, C12orf57, PAFAH1B1, NDUFS3, CHMP1A, CDK4, PDXDC1, CNIH1, DPM2, TBX6, NAALADL2, HSPE1, PUM1, RAB37, UGP2, ARL4A, USP35, LRRC66, RRM1, RDH10, BIRC2, TTF2, PDXP,
BNIP3L, EMG1, PHAX, MIA2, MRPL52, RNASEH1, CLIP1, PIWIL4, LEAP2, AK6, GTF2A1, SARAF, BLZF1, RAB3A, PIERCE2, AIP, NUTF2, MYBPC1, RAB5A, TEPSIN, SPATA17, UBIAD1, GDAP1, ZBTB10, RPL36AL,
SCAPER, RNF207, MUC13, MRPL51, PKM, HNRNPK, SLC50A1, PRMT7, ZBTB20, NET1, FAM117B, PROS1, SURF6, GATAD2B, BPTF, NDUFS2, HMGXB3, JMY, EBAG9, GOT1, CASKIN2, ZEB2, PDE7A, CDK8, BAP1,
SF3A2, RRM2, RBIS, TTC8, SNX8, GLYCTK, CENPN, THRAP3, NUB1, PHB2, TIMM22, H2BC14, USP45, ADGRG6, LACC1, MED20, KCTD7, MSI2, TM9SF1, UBE2V1, WFDC3, DGCR8, NLK, SCP2, DIS3L2,
NSUN3, PSMD8, MED22, DCAF7, RPS20, RPUSD4, CYB5A, ZNF721, CRTAP, RAD54B, SMARCAD1, PTPRO, GFM1, VMP1, LRRC28, CCDC186, LCORL, REPS1, RESF1, H3C1, TMEM167B, CMC1, CTNNA1, PTOV1, RALB,
SGSM2, HIGD1A, AGPAT1, MRPL40, DUSP10, STAT1, H3-3A, C12orf60, VPS33B, CCDC38, SRSF11, ZBTB14, ANKRD18A, RPL15, CSTF1, NUMB, DMAP1, NLN, HAT1, REXO5, EFTUD2, DPH2, FIP1L1, IRAK4, CENPP,
CBFB, SLC7A6OS, S100A16, MAN2C1, BSCL2, KDM4A, PSME3, HERC4, AHSA1, PRR15L, USE1, USP54, MXI1, WBP1, MAN1B1, PSMD3, RAB5IF, ZBTB11, TBCCD1, NANS, MYO1D, TM2D3, PSMD6, ZNF117, N4BP2L2,
CAPN8, TAS2R14, TSR1, CARS2, ZFP36L1, CSNK2B, KAZALD1, TRAF4, SLC39A8, USP34, ZDHHC17, MIS12, PSD3, NCOA4, PLBD1, USP37, PPIA, FBXO8, NDUFV2, RAD1, RACK1, DDX6, ZNF391, GTF3C4, HSPE1-MOB4,
ZNF785, AARS2, C1orf74, ERI2, SNX13, CDKN1B, GULP1, DUSP19, IFT74, UQCRQ, PAFAH2, CPSF4, OSER1, DGAT2, NEDD1, ANAPC1, BAZ2A, SDE2, ALDH6A1, BRD2, NFE2L3, ZNF77, ASB8, KCTD9, ERC1,
GPRC5A, ZBTB43, UNK, DST, ZFP64, TCERG1, DPH3, NUDT16, GTF2F1, RSBN1L, PSMC4, INTS2, COX14, MAL2, MAP4K3, ERV3-1, POLR2D, SETD1B, TGIF1, PRR7, ZSWIM4, RBM4, SPRY1, TSN, PGRMC2,
LRRC57, TTC1, SH3D19, SOX7, SRRT, THAP6, BYSL, PLA2G6, RTRAF, WDR77, TNPO3, SLCO2B1, PARP16, ASH2L, WWP2, ADPGK, TSPAN1, CFDP1, ZC3H10, MIS18BP1, CCN2, ISG15, RBM47, GCNT3, ADK,
TAFA2, ATP5PB, RPGRIP1L, ZNF576, MMAB, SPRY4, CLCN3, LRRIQ3, VOPP1, BAZ1B, ITGA6, PSMG4, ZBED5, TSTD3P, PDK1, CNPY3, GUSB, CFAP61, VSIG10, TIPIN, MGAT2, MRPS23, CASP6, TNRC6A, RCCD1,
NDUFAF4, PCF11, DENR, KRT8, ZNF709, HELQ, ATAD3B, GUK1, BET1L, HECTD4, SLC7A11, AHCTF1, TPGS1, CR2, NME7, NAXE, ARHGAP11B, PDSS2, POFUT4, ATF6, GINS4, OAZ2, LIPE, FAM53C, NOL8,
SLC66A3, RAB14, RPL3, CLCN6, CARINH, RAB5B, ENPP4, EIF3B, SPRING, YIPF1, SRRM5, POP5, NPM3, TTC5, GPAM, PTBP1, P4HB, LTBP3, SLC61A1, ARPC5, PRR5L, SMG1, UBR5, OSBPL3, SNX12,
ZNF384, SNX11, COL1A1, KCNAB2, SP1, TMEM209, IBTK, THBS4, SPRED2, OAZ3, ZFYVE26, STX8, PRPF19, BTBD10, UBL3, PLEKHG2, NBAS, EIF6, SFPQ, NOS2, SMARCAL1, GOLGA5, NUCLEOLIN, SMIM14, ZNF23,
TCTA, TMEM267, ELP5, KLHDC10, TUBGCP5, MINDY2, PIM1, CNGA1, TMC1, CCDC7, USP53, SAXO2, HADH, CLTC, CISD3, SLC35A3, NOL11, PHLDA1, DEPDC5, FAM47E, PLPP6, IDE, NKIRAS1, GBF1, MAPK14,
FOSL1, FDPS, ZZZ3, ANKRD31, TAF9, METTL26, ABHD11, MAZ, SLC5A6, DBI, PGP, RABGEF1, ARPC4, PRR13, DERL3, NGDN, YBX1, LMTK2, NAB1, UBE2C, RABEPK, CLNS1A, CEP164, ATRAID, NRN1,
PNPLA8, ARHGAP26, FUT4, ALS2, PPP1R37, SH3RF2, SETDB1, ECSIT, KDM2B, STOML2, GALNT10, EDC3, SF3B3, ASPH, ZNF394, MED26, L2HGDH, CDK2AP2, AKR1C3, CPLANE1, CCT7, PTPRK, LCA5, GDF9, MRPS15,
REPIN1, GCDH, PNPLA6, PER1, SLC38A9, ARPC4-TTLL3, CCDC122, RNF145, KAT5, LRPPRC, SACM1L, OAT, BCL2L15, RNF5, CSF1, ATP6V1A, GRHPR, HTATIP2, PTGER4, ID2, YWHAQ, PFDN4, KCTD21, EVI5L, HS1BP3,
METTL8, ZNF317, PPP6R1, ARGLU1, EEF1A1, DHPS, KLHL18, CSAD, METTL16, NKIRAS2, PHF7, DMAC2L, RPL21, G3BP2, EEF1AKMT4-ECE2, CEP350, TRA2A, USP38, CA13, ZNF425, ULBP3, SLC52A3, COPS2, COMMD1, CHD2,
COX7A2L, DHDDS, HAUS6, DET1, GCN1, PPME1, YTHDC2, PCSK9, SNRNP70, LY75, VPS45, EXOSC5, HNRNPA3, DNAJC12, PPA1, ZNF616, ATP5MC1, MAP3K6, FAM135A, SAE1, TTC23, ZNF639, MTHFD1, CPT2, UCHL3,
RPL24, ZNF564, SCO2, PDHB, COPZ1, TMEM222, HBP1, PLXDC1, RPL17, PTEN, MTIF2, TMEM106C, COX19, RPL7, SRA1, NCEH1, RAB10, SET, RPS3, DDX18, H4C1, ZNF860, ACOT11, GRAMD2B, TM9SF4,
FOXP4, IL6R, ZFP90, MYG1, HSPD1, AP2B1, NDUFC2-KCTD14, KNSTRN, COQ7, ARID1A, TRIO, CACYBP, CMC2, ATXN2L, UTP23, MLEC, ZNF628, HACL1, FAM187A, MCRIP2, OXA1L, PEX16, PTCD1, MSH3, DUSP3,
TMEM115, SRP54, PEF1, GLO1, CCNJL, RIC8A, PMVK, NEK2, KIF9, HOXB3, CASP2, R3HCC1L, BMAL1, SYVN1, CHD1, COMMD4, CARD19, TIMM21, TMPO, AFG3L2, TRA2B, XRCC4, LIN52, COA6, ELMOD3,
GPR21, TFB1M, TRIM31, MVD, CETN3, PMEL, WBP11, PRCP, SIPA1L1, SQSTM1, ZNF668, PTGES2, DYRK3, DOCK5, RHOA, AURKA, COX7C, LYRM1, THEM4, DDX23, ZNHIT6, CFAP52, RBM22, WDR55, TP53BP1,
RITA1, CCDC25, PI4K2A, RABGAP1, TIMM44, GPANK1, GPBP1L1, MCM5, BECN1, XPO5, BZW1, KANSL1, RPL17-C18orf32, ETFBKMT, CCPG1, VPS52, MAIP1, HOMER1, COMMD8, AIRIM, SEC62, IQANK1, HIF1AN, RNFT2, RPS24,
TCF3, HOXA1, PICK1, YJU2B, RAB4B, CIB1, ARHGAP5, ZCCHC8, MARCHF7, VTA1, SZRD1, VPS9D1, SSBP2, PLEKHJ1, DCUN1D3, FNDC3B, EZH2, CALM1, PSPH, WDR82, IRGQ, PPM1D, LRRC40, PIGG, RPL10A,
RMI1, ZFP36, CEP95, RTN4IP1, DGKA, ARL1, CDK12, MPC1, NUP85, LOXL3, H2AJ, NASP, FUZ, DDX5, KITLG, KLF5, ZNF646, DNTTIP1, POMP, ZBED8L, CLDN7, DCAF17, DBNL, OSBP, MUC1,
SMIM31, MTMR12, PCBP2, NIPAL1, IER3, MTERF4, RNF32, ITPKA, MSANTD4, ZFAND3, EEF1AKMT1, SKIC8, ACKR2, FANCC, TICAM1, PIK3C2B, NOP14, ALAD, PSMB10, SAV1, FNTB, AASDH, MRPL39, SDHAF1, HNRNPC,
CALM2, RHOC, WDR35, SCOC, COL17A1, GOLGA7, SLC36A1, C3orf52, LRRC14, CYP2S1, EGLN2, PRR4, TIGD6, ATP6AP1L, PAK6, KIF27, NUSAP1, RPL10, TIMM10, ZC3H4, EXOC5, NFX1, SLC12A9, TNFSF9, MFSD11,
XXYLT1, ZNF282, HACD3, RC3H1, DNAJA2, WDR74, CNPY2, PIMREG, FBXO15, NDUFB4, AMACR, ABI1, AP5M1, EID2B, ST7L, MNS1, EIF2S1, MAP1A, GOT2, ZNF689, GGA2, SP2, GAPVD1, SAR1B, GPATCH2,
PSMA5, RFC5, PCGF1, ZNF555, DHFR2, R3HDM2, PPIB, CD164, H2AZ2, CSNK2A1, ACP1, ATL2, TOM1L2, ISOC1, INAVA, SCAMP5, NXT1, TMEM14B, CCDC183, ILF2, DRG2, EEF1AKMT4, ALDH18A1, DNAAF5, CITED2,
WDR73, GPR161, MBTPS1, STK3, CRKL, GARIN5A, RHBDD1, RRBP1, CDCA2, PLAA, RGL1, NDUFC2, MED1, BRIX1, MPHOSPH9, EIF4EBP1, MIF4GD, ZBTB45, ACER2, HAUS2, CCNG1, USP12, NUDC, ACTR8, NUP93,
H2AC4, SFI1, TSEN54, FBXO28, ITPRIP, NOX1, ZC3H15, RAB21, POLD2, FLYWCH1, PINX1, DICER1, NDUFAF8, SF3B1, DYNLT1, TMED5, MET, ATP5F1A, NFKBIZ, KIF3A, EAPP, MIMS1, CYTIP, POLH, ZRANB3,
EED, RIOX1, NIPA1, UBE2I, COX6B1, AURKB, SLC49A4, PTMA, SF3B6, DRC8, ECE2, PSMF1, RHOF, PBLD, MAGEF1, TEX30, CRNKL1, SH3BGRL3, MSMO1, STRN3, SMARCE1, CUEDC2, USP30, PPAN, TSPAN12,
AKAP8L, PHPT1, FBXL20, NEDD4, SIRAL1, SAMTOR, TRIB1, DNMT1, GEMIN8, UBE3D, KLC2, CIMAP1B, BMPR1A, PCGF6, SELENOK, METTL3, DCP1A, SLC35E3, CENPX, ACAA2, PDE6D, SDHC, TYMS, RPL27, CDH11,
DDX54, LGR4, PRELID2, NELFA, CNOT9, GPR155, DCXR, HERC1, RPP38, ACSL1, CIRBP, FOXP2, DEPDC4, FTO, EFCAB14, CCT6A, AFF1, ARHGAP32, HSP90B1, MVK, RUFY1, PAXBP1, ZC3H7A, FOXN2, CTNS,
VPS18, CARD8, GOLGA3, RPS23, TBC1D14, GFI1, KDM4B, EPS8L3, ROCK2, STX19, DIAPH1, USP15, CYSRT1, FPGT, RNF44, AMDHD1, ZC3H18, RASA1, HSD17B12, CCND2, SLC35B1, PRPF8, YEATS4, NPC1, CDCA7,
NUP35, XRCC5, COMMD6, MAN2A1, ESYT1, ZNF688, MATR3, SLC25A42, ZKSCAN1, HIRA, ENPP3, COQ8B, WHRN, SLC12A6, LLGL2, USP21, INO80, CIMIP6, KMT5A, FOXA2, SAP30L, MEST, ALG3, SFXN5, ZNF322,
UNC13D, ANP32B, CAPZA2, BCL2L14, TBX3, GRHL3, TRIM52, DHFR, UBN2, MAST4, SMARCA2, ARHGEF2, CHEK1, TMEM87B, EIF4ENIF1, CRYZL1, PELP1, CA11, KIF2C, CCNA2, TXLNA, RIOK1, ATG16L1, H2AC14, SLC18B1,
ZNF181, STX12, PARP2, PRKAG1, CALM3, RPS19, GCFC2, POT1, CDC25C, TMEM69, ESRP1, SLC60A2, FAM120AOS, SMARCA4, SREK1, SUPT4H1, GLUL, ERCC5, FKBP2, BCAR3, OSBPL10, C11orf98, HSPBAP1, RAD17, RPS21,
RNMT, DDX41, AAAS, FEM1B, B9D1, CCDC134, ZNF79, DRC3, SH2D6, VWA8, KIAA1217, BTAF1, DDX50, PIGO, PCNA, ELP3, QRSL1, USP1, PLK3, SKA3, GALNT7, FLYWCH2, GINS1, OIP5, ISCA1,
ZNF343, CTDNEP1, CLPTM1L, CCDC86, PITPNB, SRSF6, PHYKPL, LRRC45, STAT3, EFL1, CTSH, MTHFR, PSMB7, HMGN4, ULK3, IRF2BP1, COIL, ZWINT, HPF1, SSU72, DERL2, DDX17, TADA3, REXO4, PUS1,
SH3YL1, PAXIP1, H2BC9, PPP5D1P, RTTN, EIF3H, PWWP2A, LARS1, CLTB, AATF, RLIG1, MRFAP1, MRPS18C, LAS1L, PSMC2, RIGI, MBD1, SECISBP2L, LSG1, FBXO16, TBC1D22A, ACTR3B, AMN1, BCKDHA, MARCHF3,
H2BC11, TMEM165, ITPRID2, DMXL2, ANP32E, CREBZF, H2BC4, PPIC, MED23, UNC93B1, NR2C2, ATP6V1D, MTHFD2, RABGAP1L, ARRDC4, RPS2, AREG, NAGK, PTPN4, DOHH, ECE1, C2orf76, PKP4, CCNB2, MED15,
CCT4, CRELD1, HAX1, UTP3, FERMT1, CNOT1, CD55, SLC25A36, SPTBN4, PPIL4, EIF4A2, MAP4K2, BRK1, CHAC1, H2AC11, PHKB, TBL1XR1, XPOT, FBXO38, ZNF740, SPNS1, ATG101, RIPK1, NKTR, WNK1,
GZF1, GEMIN2, CAPG, RASSF6, DIP2B, TMEM232, INKA2, CSNK2A2, ITK, PRADC1, EIF3E, CD24, GLG1, PRLR, TMCC1, FNDC3A, MBNL1, TMEM259, RPL7A, SRSF2, BAG6, SETD6, KPNA3, RANBP2, BLVRB,
DNAJC2, ITSN1, PKNOX1, TMEM65, CENPO, R3HDM1, AGA, LTBP1, SETD9, PYM1, ALG10, TNRC18, COG4, GNG5, PARN, KBTBD4, CASP9, RBSN, NDUFS4, PPIL2, EPCAM, KLHDC2, VPS28, ST7, GRK4,
MCM6, FLAD1, TM7SF3, MTRFR, NAA50, SLC5A2, RNF212B, MRPS31, PRCC, SLC16A6, ALG8, MRPL9, MRPS30, DNAJC16, APC
